# Tumor cells, Skin

Organism: Mus musculus
Source: singleCellBase
Tissue: Skin

Markers, PMID 30559380 (2):
Pmel, Mlana

Markers, PMID 31685822 (1):
Serpine2

Markers, PMID 31685822 (1):
Axl

Subtypes: Metastatic/slow cycling cells; Melanoma
Papers: Loss of ADAR1 in tumours overcomes resistance to immune checkpoint blockade | A novel Mouse model demonstrates that oncogenic melanocyte stem cells engender melanoma resembling Human disease
